Phenotype: Wide pubic symphysis
Species: Homo sapiens
Database: Human Phenotype Ontology gene annotations
Description: Abnormally increased width of the pubic symphysis is the midline cartilaginous joint uniting the superior rami of the left and right pubic bones.
Identifier: HP:0003183
Synonyms: Wide symphysis of pubis
Parent terms: is a Abnormal pubic bone morphology

Genes with this phenotype in their diseases (7):
- BMP1 (bone morphogenetic protein 1): osteogenesis imperfecta type 13 (OMIM:614856, 1/2)
- DYM (dymeclin): Dyggve-Melchior-Clausen disease (OMIM:223800, 2/2); Dyggve-Melchior-Clausen disease (ORPHA:239, frequent)
- FRAS1 (Fraser extracellular matrix complex subunit 1): Fraser syndrome (ORPHA:2052, very rare); Fraser syndrome 1 (OMIM:219000)
- FREM2 (FRAS1 related extracellular matrix 2): Fraser syndrome (ORPHA:2052, very rare)
- GRIP1 (glutamate receptor interacting protein 1): Fraser syndrome (ORPHA:2052, very rare)
- HNRNPR (heterogeneous nuclear ribonucleoprotein R): neurodevelopmental disorder with dysmorphic facies and skeletal and brain abnormalities (OMIM:620073, 1/4)
- RUNX2 (RUNX family transcription factor 2): cleidocranial dysplasia 1 (OMIM:119600)
